Gene list: periventricular part of StrSe
Species: Mus musculus
Database: Enrichr library Allen Brain Atlas
Set type: genes expressed above or below the brain average in a brain structure
Resource: http://www.brain-map.org/

Up-regulated or higher (301):
4933427D14Rik, Acaa2, Adam12, Adcy5, Adgre5, ADH1C, Adra2a, Ak7, Mak, Alpl, Ankfn1, Ano1, Ano2, Apold1, Ar, Arhgap25, Arpc5, Ascl1, Aspm, Atp2b4, Atxn1, Avpr1a, B2m, Bmp2k, Bok,
C11ORF85, C1ORF106, C1ORF115, C1ORF189, C1ORF192, C1qtnf3, C20ORF96, C2ORF40, C2ORF61, Cacna2d2, Cacng5, Cacng8, Capsl, Carf, Ccdc157, Ccdc78, Ccnd2, Cd9, Cdh11, Cdh8, Cdhr4, Cemip2, Cfap100, Cfap65, Cfh,
Chd1, Chn2, Chst10, Chst2, Cib1, Cldn1, CLEC18B, Clec5a, Clic4, Cnmd, Col15a1, Col23a1, Col25a1, Col9a1, Col9a3, Cotl1, Cox18, Cpne8, Crb1, Crhr2, Csnk1g1, Ctss, Cuzd1, Cxcl14, Cxcl5,
Cxcr4, Cyld, Cyth2, Dbi, Dgkb, Dgkg, Diaph1, Dlx6, Dnaaf4, Dnali1, Dock10, Dock4, Dock7, Dynlrb2, Ecel1, Eci1, Eeig1, Efna4, Efs, Egr4, Eml3, Emx2, Enc1, Eno4, Eomes,
Ephx2, Ezr, F13a1, F5, Fam3b, Fbxl13, Fem1c, Fgf3, Fgfbp1, Folr1, Foxj1, Fut7, Fzd4, Fzd7, Gabrg3, Galnt13, Gdpd2, Ghr, Glp1r, Glt6d1, Gnai1, Gnal, Gpr153, Gpr88, Gprc5a,
Grid2ip, Grk5, Grtp1, Gstm2, Hc, Hey1, Homer2, Hunk, Id4, Idh2, Il18rap, Ing2, Iqcg, Kcng3, Kcnip2, Kctd12, KIAA1211L, KIAA1804, Lats2, Lpar6, Lratd1, Lrp10, Lrrc23, Lrrc36, Lrrfip1,
Ltk, Lzts1, Magel2, Man1a, Map3k1, Mapk15, Ebf3, Matn2, Mc3r, Mesp1, Met, Mfap3, MGC50722, Mlf1, Mnx1, Mob3b, Morc1, Mov10l1, Musk, Mycbpap, Myo10, Myo5b, Mzf1, Naaa, Nab1,
Ncapg, Necab1, Necab2, Nhs, Nlrc5, Nmral1, Nmrk2, Nrp2, Nsun7, Ntf3, Nxn, Nxph2, Odad1, Odf1, P2rx1, Palmd, Parp4, Pbxip1, Pde9a, Pex7, Pgap1, Phactr2, Pitpnm3, Pla2g4f, Pld5,
Plekha7, Pltp, Pnoc, Pnrc2, Postn, Ppp1r42, Prc1, Prdm16, Prkca, Prkcd, Prkg2, Prlr, Ptchd1, Ptn, Ptpdc1, Ptpn11, Rab23, Ralyl, Rarres2, Raver1, Reg3a, Reg4, Rerg, Rev3l, Rgs2,
Rgs20, Rhpn1, Ribc2, Ripor2, Rrm2, S1pr1, Saxo4, Scarf1, Sema5a, Serinc5, Serpini2, Shisa6, Slc10a2, Slc12a1, Slc32a1, Slc35f1, Slc37a1, Slc8a1, Smurf2, Snx5, Sostdc1, Sowaha, Sox2, Sp8, Spata18,
Spg21, Srd5a2, Srebf1, Ssh1, Stag2, Sulf2, Syt14, Syt6, Tbk1, Tcf12, Tekt1, Polk, Tgfb2, Thbs4, Tm4sf20, Tmem131l, Tmem212, Tnfsf15, Tpd52l1, Tpo, Tprkb, Trem2, Trhde, Trim40, Trp53,
Trpc4, Trpm3, Tsku, Tspan15, Tspan33, Tspan4, Ttc21a, Ttll8, Uhrf2, Unc5cl, Usp18, Uts2, Vim, Vwa3a, Vwde, Wfdc2, Whrn, Xkr9, Xpr1, Zdhhc7, Zfp521, Zic1, Zic2, Zic5, ZNF205,
ZNF595

Down-regulated or lower (300):
C1ORF216, Klc2, Acap1, Nol3, Nop53, Jrk, Hax1, Ubr4, Nudt9, Mapk9, Dcps, C1ORF116, Prrg2, C1ORF198, Rnaseh2a, Snap23, Scn4a, Zfp512, Gcsh, Pno1, Tcerg1, Ppip5k2, Wnt1, Atpaf2, Denr,
Mrpl20, Vwc2, Mrpl12, Gpatch3, Ap1m1, Sele, Klhl1, Snap91, Itprid1, Pars2, Dexi, Ndufb8, Tmed4, Kin, Septin9, Rbks, Cdk2ap1, Ccdc102a, Rtn2, Zbp1, ZNF358, Spry1, Crebl2, Pcdhb12, Srp68,
Mrps12, Areg, Ube3b, Hdhd2, Zkscan6, Naa10, Zzef1, Lynx1, Golt1b, C9ORF16, Csrnp1, Romo1, Npffr2, Greb1, Gpr61, Ccdc8, Dgcr2, Ncaph2, Lrrc49, Ubfd1, Fzd9, Gtf2f2, Ciapin1, Adgrg2, Tmem147,
L2hgdh, Zbtb24, Samd4, Glis2, Obscn, Tbc1d10b, Fstl3, Atpaf1, Usp32, Sirt5, Poglut1, Rassf5, Dffa, Tas2r139, Hmox2, Rpl35a, Slc38a7, Lypd6b, Kcna3, Fam199x, Slc7a6os, C1ORF233, Ank1, Aaas, Tnfrsf12a,
Sec11c, Prpf8, Rfx7, Nkrf, Galnt11, Mrgprx2, C9ORF156, Adgrl2, Pole3, Epm2a, Gfi1b, Ndufb3, Erbb2, Abcc10, Dennd4b, Uck2, Pfdn2, Vamp1, Cckar, Rbm8a, Cimap1d, Gpr157, Mettl6, Arl6ip4, Gpr75,
Rbm38, Marchf2, Adpgk, Stk35, Gnb5, Ttc4, Pttg1, Kif26b, Nsun5, Aimp1, Sgpp2, Ankrd33, Tmem134, Ccdc127, Kcnc4, Smyd2, Hgsnat, Arhgdig, Ccdc82, Rara, Bend6, Evpl, Pdk3, Psen2, Slc38a1,
Sox21, Guca2b, Spp2, Fam98c, Gal3st4, Clasp1, Csnk2b, Flii, Ankib1, Sirt3, Slc12a3, Mbnl3, Rnd1, Tbxas1, Kcnn1, Usp8, Mrpl39, Zfp106, Ccl19, Camta1, Ankrd9, Slc35h1, Irf9, Ubash3b, Ggct,
Spire2, Myo1c, Apc2, Crybb1, Fbxo2, Rigi, Arsa, Fance, Spz1, Txndc15, Camsap1, Abhd16a, Mast4, Atp5mf, Rmnd1, Slbp, Mypn, Mtf1, Coasy, C14ORF37, Cacna1c, Rrp12, Pctp, Usp20, Stc1,
Slc2a3, Csnk1g2, Ikbkb, Lypla2, Tgfb3, Mrpl51, Arl4c, Sc5d, Rap1gap2, Rabgef1, Nkain1, Gpr174, Rab9b, Ghsr, Ercc4, Eif3f, Myh14, Spag1, Slc9a8, Def6, Tspan9, Kif7, Rps6ka6, Ciao1, Ppp4r1,
Hps6, Cct8, Akap10, Mrps18b, Lsm4, Cpn2, C16ORF92, Mob2, Depdc5, Lig1, Sdr39u1, Msl1, Nlrp10, Dus1l, Sdhd, St8sia1, Tfb1m, Stxbp1, Slc20a1, Atmin, Ublcp1, Smcr8, Ywhah, Tex2, Bfar,
Gng3, Dhcr7, ZNF383, Optn, Anapc1, KIAA0895, Gps2, Kash5, Ap4b1, S1pr2, Agap1, Slx4, Wdr18, Ypel5, Haus8, Frmpd1, Pdrg1, Abcf1, Tmem143, Spryd4, Mon1a, Gas2, Ttc33, Gpaa1, Mrpl1,
Sh2d3c, Fads3, Timm8a1, Gbf1, Gpr68, Svip, Clta, Alkbh2, Sfmbt2, Ubxn8, Ankrd49, Plk1, Pnpo, Iars2, Mastl, Asb13, Ccdc22, Aoah, C3ORF38, Rsrc1, Numa1, Prmt7, Fam168b, Chrna7, Tmem14c
